Organism: Mus musculus
Source: Enrichr library Allen Brain Atlas
Set type: genes expressed above or below the brain average in a brain structure
Resource: http://www.brain-map.org/

Up-regulated or higher (301):
Sdhaf2, Myo6, Tram1l1, ZNF91, Crybb1, Actr10, Myl4, Tnrc18, Rnase13, Ccdc90b, Cux2, Hacd2, Fpgt, C2cd4a, Cdh12, Pigh, Phldb1, 6430548M08Rik, Rhbdl3, Rtbdn, Ubtd2, Abraxas1, Pemt, Krt79, Slc2a2,
Hsf1, Nup160, Gsc2, Fosb, Sypl2, LOC102723903, Dusp14, Gpam, Gipc2, Pim3, Procr, Arl13b, Tra2a, Ptn, Slc16a11, Dtl, Tmem217, C2ORF70, Wnt10b, Enam, Schip1, C3ar1, Vil1, Dll4, Kcnh3,
Pign, Rhbdl2, Pdp1, Ifitm3, Fgf5, Psmc3ip, Sox18, R3hdm2, CLEC18B, Cdh19, Klf4, Ccn1, Ttbk1, Dvl2, Scrn2, Tsks, Clstn3, Susd4, Frmd6, Lrg1, Casp8, Pla2r1, Fxyd4, Gpr15, Galnt7,
Samd4, Wnt10a, Crnkl1, Rnf213, Smpdl3b, Dusp3, Slc10a1, Xrcc1, Egr1, Raly, Nptx2, Krt6b, Mitd1, Tsga10ip, Krt35, Rpp25, Mto1, Pik3r1, Nherf4, Smyd5, Rac2, Upk2, Trim29, Sort1, Dmrt2,
Specc1l, Cyb5rl, Eif1ad, Syn1, Ppfibp2, Arhgap17, Tnfrsf13c, Rln3, Osbpl10, Hes5, Rspo3, Fam180a, Otud6b, Mmgt1, Trim54, Nmd3, Zfp74, Hmgcr, Adrb1, Shank2, Sgsm1, Stard8, Hoxc12, Rfx1, Wdr82,
Tbrg1, Nsun3, Tgfbr1, Aoah, Igsf9, Cbr3, Nadk, Rhoc, Fos, Slamf6, Tkfc, Sox17, Vps37d, Ltk, Arfrp1, Ube2i, Atp6v1e2, Elovl2, Tanc2, Hrh2, Klhl10, Nlk, Dctn6, Dclk1, Phactr3,
Prr3, Prag1, Exoc5, Zfand3, AKR1C3, Arhgap32, Sh3bp5l, Taf2, Meaf6, Smyd1, Pak6, Cdkn1a, Gadd45b, Senp7, Trim47, Rdm1, Stk35, Ccdc159, C4ORF29, Net1, Slc39a8, Rrm2b, Ubxn1, Vps13a, Gem,
Rps6kb2, C3ORF70, Sag, Frs2, Dsg1a, Rfx4, Edn2, Dio2, C1ORF158, Nlrp2, Tgm4, Hhipl1, Wdr83, Nr4a1, Unc13a, Fadd, Tg, Togaram1, Etv2, Rpe65, Dusp6, Plp2, Nkd1, Txlnb, Per1,
Slc12a5, Dact2, Ppm1l, Alx1, Ccr5, Unc45a, Zdhhc16, Satb2, Jpt2, Kcne3, Cenpb, C10ORF107, Capn10, Kcnq5, Sh2b2, Ywhaz, Sirt6, Sumo2, Ngrn, Satb1, Irs2, ZNF606, Jsrp1, CXORF56, Syt8,
Ptgs2, Sgk2, KIAA1244, Nsmce2, Hdac7, Mybl1, Mtpn, Kcnmb3, C17ORF53, Psmd4, Ccdc182, Amdhd1, Spats2l, Nop53, Ulk3, Lgals4, Arhgap1, Gbp4, Safb2, Upb1, Fbxl12, Seh1l, Slc9a9, Atpaf2, Septin1,
Gucy1a1, Pamr1, Glp2r, Padi4, Sugt1, Amotl2, Tmem132d, Gins2, Rsad2, Mrps34, Pnmt, Prr16, Sfxn3, Dhh, Nectin3, Hrh1, Ca5b, Scel, Zbtb45, Il1f10, Dennd5b, Gale, Zbtb16, Egr2, Ica1l,
Nfix, Ppat, S100a1, Csta1, Rorb, Iqcf5, Maff, Usp43, Bhlhe40, Mertk, Ror2, ZNF471, Abl1, Rgmb, Pde3b, Pak5, Tec, Nr4a3, Camp, ZNF627, Mapk4, Haus3, Tmem82, Trib1, Ugt2a2, Scarf1

Down-regulated or lower (300):
Dck, Zfp239, Ift52, Ifrd2, Mpnd, Scand1, Tbc1d4, Eddm3b, Sspo, Psapl1, Bcs1l, Rps12, Mrm2, Gtf2i, Dync2h1, Rad54l, Gsto1, Zfp276, Cd5l, Rpl30, Itpk1, Fkbp14, Fhad1, Ache, Pdik1l,
Syce1, Iqck, Cnn3, Lyzl1, Disp2, Snapc2, Inpp5f, Spcs2, Cdr2l, Slco3a1, Ldhd, Rps28, Qdpr, Sanbr, Vps11, C8ORF37, Gpr62, Rftn1, Zng1, Msx2, Aaas, Dennd1b, Tmod3, Arrdc3, Snx22,
Tmem63a, Get1, Sav1, Mboat1, Mrps22, Or4m1, Gfra1, Npbwr1, Pecr, Srbd1, TTC30A, Tgif2lx1, C4ORF33, Erich1, Gpr37, Hdac3, Rcc1l, Mepce, Mlana, Ldlr, Txnrd3, Vps54, Srd5a1, Adam28, Ercc8,
Lpar1, Arl2, Elmo3, Cops5, Rasgrp3, Edem1, Dennd5a, Dhrs7, Cables2, Zbtb20, Ccnj, Col11a1, Adi1, Cep70, Atp1a2, Ccdc85a, Armc6, Zxdc, Sfn, Zfp687, Plekhf2, Dgkq, Rfk, Pla2g6, Plk3,
Noc3l, Usp54, Qprt, Fads1, Ergic2, Zfp410, Pcmtd1, C9ORF85, Polr3e, Il4, Prelid3b, Plekhh1, Tgds, Abcg2, Daam2, Itgb1, Tmlhe, Bbox1, Dus4l, Kdm5d, C12ORF10, Xkr8, Tcta, Slc6a9, Lig1,
Kcnj13, Amy2b, Tmpo, Cdk1, Nsfl1c, Gtf3c5, Nudt1, Mtrr, Nipal4, Klhl17, Cryab, Nts, Nmb, Glo1, Map3k8, Lamb2, C16ORF13, Capza1, Ctla4, Abcd4, Pawr, Fndc5, Iscu, Aimp2, Usp50,
Slc45a1, Tkt, Tnk1, Tbxas1, Epo, Pax2, Gsn, P4ha2, Adamts5, Tm7sf3, Exd1, Slc16a4, Lsm10, Cd209a, Lancl3, Mia2, Krt17, H1f8, Sema5a, Tmem14c, Abhd3, Rab30, Homer3, Ssr1, Als2,
Hgfac, Galnt1, Zfp263, Sar1b, Radil, Ube2q2, Grhl2, Arf6, Gal, Tbrg4, Kctd9, Tcf15, Tapbpl, Rhbdf2, Morc3, Arhgef16, Pik3r4, Pigp, Me1, Entpd2, Ppih, Ampd3, Bpnt2, Atp10b, Rpl18a,
Kcnk7, Npc1, Septin4, Myom2, Pofut2, Timcc, Evi2a, B3galt5, Txndc5, Auh, Mtss2, Cmtm5, Kcne4, Gch1, Tmem125, Slc33a1, Tubb4a, Lss, Ffar3, Slc26a2, Nanos2, Sec24d, Accs, Slc15a4, Mgarp,
Mylk, Cdk18, Adamts12, Akap8, Catsper3, Pudp, Ndufaf1, Tpp2, Hopx, Cp, C1ORF85, Rnf151, Col4a2, Elof1, Parn, Apom, Tufm, Ntf5, Dnaja4, Pcdhb16, Endod1, Samhd1, Mvk, Ngdn, Jund,
Flt1, Neb, Wdr27, Slc25a17, Pbx1, Tppp3, Chst2, C14ORF166, Adcy10, Calr3, Ndufa7, Tmem38b, Pink1, Myo3b, Epm2aip1, Ncam1, Klhl24, Dbi, Slc18a3, Sfxn2, Ak3, KIAA0391, Rimkla, Avpr1a, Zfp474,
Caprin1, Hcn3, Dlk1, Il13ra2, Scpep1, Tmem205, Lef1, Plekhg3, Adcy5, Atic, Dpysl3, Slc5a3, Gkap1, Atp5pb, Shmt1, Rfxank, Htr2c, Rcsd1, Mcm4, Lgals8, Nhs, Snx20, Plaat5, Spata7, Aurkb

Set: posteromedial visual area, layer 4
